Organism: Homo sapiens
Source: Gene Ontology annotations
Aspect: biological process
Evidence codes: IMP mutant phenotype

Genes annotated directly (2):
- ATM (ATM serine/threonine kinase): involved in, IMP PMID:26586433
- ATR (ATR checkpoint kinase): involved in, IMP PMID:26586433

GO term: positive regulation of telomerase catalytic core complex assembly
Any process that activates or increases the frequency, rate or extent of telomerase catalytic core complex assembly.
Identifier: GO:1904884
Synonyms: positive regulation of telomerase catalytic core complex formation; up regulation of telomerase catalytic core complex assembly; up regulation of telomerase catalytic core complex formation; up-regulation of telomerase catalytic core complex assembly; up-regulation of telomerase catalytic core complex formation; upregulation of telomerase catalytic core complex assembly
Parent terms: is a positive regulation of protein-containing complex assembly; is a regulation of telomerase catalytic core complex assembly
Regulates: positively regulates telomerase catalytic core complex assembly
